MP_DECREASED_TRABECULAR_BONE_THICKNESS
Mus musculus, MSigDB 2026.2.Mm, Mammalian Phenotype Ontology

thinner than normal bone with a lattice-like or spongy structure

Exact source: MP:0009346

Members (58):
- Thra (thyroid hormone receptor alpha)
- Cldn18 (claudin 18)
- Il10 (interleukin 10)
- Slc10a7 (solute carrier family 10 (sodium/bile acid cotransporter family), member 7)
- Dpp3 (dipeptidylpeptidase 3)
- Naca (nascent polypeptide-associated complex alpha polypeptide)
- Il6st (interleukin 6 signal transducer)
- Ighm (immunoglobulin heavy constant mu)
- Suco (SUN domain containing ossification factor)
- Akr1a1 (aldo-keto reductase family 1, member A1)
- Hgs (HGF-regulated tyrosine kinase substrate)
- Ano5 (anoctamin 5)
- Trpv5 (transient receptor potential cation channel, subfamily V, member 5)
- Col1a1 (collagen, type I, alpha 1)
- Gas5 (growth arrest specific 5)
- Runx3 (runt related transcription factor 3)
- Wwox (WW domain-containing oxidoreductase)
- Itln1 (intelectin 1 (galactofuranose binding))
- Idh2 (isocitrate dehydrogenase 2 (NADP+), mitochondrial)
- Id1 (inhibitor of DNA binding 1, HLH protein)
- Ppib (peptidylprolyl isomerase B)
- Cthrc1 (collagen triple helix repeat containing 1)
- Inpp5d (inositol polyphosphate-5-phosphatase D)
- Nppc (natriuretic peptide type C)
- P3h1 (prolyl 3-hydroxylase 1)
- Fam20c (FAM20C, golgi associated secretory pathway kinase)
- Irs1 (insulin receptor substrate 1)
- Notch2 (notch 2)
- Runx2 (runt related transcription factor 2)
- Atp6v1h (ATPase, H+ transporting, lysosomal V1 subunit H)
- Cnot3 (CCR4-NOT transcription complex, subunit 3)
- Nfix (nuclear factor I/X)
- Casp3 (caspase 3)
- Ibsp (integrin binding sialoprotein)
- Ccn2 (cellular communication network factor 2)
- Tmem263 (transmembrane protein 263)
- Cebpb (CCAAT/enhancer binding protein beta)
- Terc (telomerase RNA component)
- Prkaca (protein kinase, cAMP dependent, catalytic, alpha)
- Clec2d (C-type lectin domain family 2, member d)
- Creb3l1 (cAMP responsive element binding protein 3-like 1)
- Clec11a (C-type lectin domain family 11, member a)
- Wdr4 (WD repeat domain 4)
- Alpl (alkaline phosphatase, liver/bone/kidney)
- Csf1 (colony stimulating factor 1 (macrophage))
- Scube2 (signal peptide, CUB domain, EGF-like 2)
- Ifngr1 (interferon gamma receptor 1)
- Hfe (homeostatic iron regulator)
- Zfp467 (zinc finger protein 467)
- Mecom (MDS1 and EVI1 complex locus)
- Thrb (thyroid hormone receptor beta)
- Cisd2 (CDGSH iron sulfur domain 2)
- Fgfr3 (fibroblast growth factor receptor 3)
- Chsy1 (chondroitin sulfate synthase 1)
- Rassf2 (Ras association (RalGDS/AF-6) domain family member 2)
- Mgp (matrix Gla protein)
- Nlrp3 (NLR family, pyrin domain containing 3)
- Tmem178 (transmembrane protein 178)
